Disease: cholesteatoma
Species: Rattus norvegicus
Database: Rat Genome Database disease ontology annotations
Description: A keratosis that is characterized by keratinizing squamous epithelium located in middle ear and/or mastoid, subepithelial connective tissue and by the progressive accumulation of keratin debris with or without surrounding inflammatory reaction.
Identifier: DOID:869
Synonyms: cholesteatomas
Parent terms: is a keratosis
Child terms with annotated genes: cholesteatoma of middle ear (19); Congenital Cholesteatoma (1)
Evidence codes: ISO sequence orthology

Genes annotated directly (12):
- Tlr2 (toll-like receptor 2): ISO PMID:22883581
- Vegfa (vascular endothelial growth factor A): ISO PMID:15267172
- Il1a (interleukin 1 alpha): ISO PMID:1384343
- Hgf (hepatocyte growth factor): ISO PMID:15267172
- Ereg (epiregulin): ISO PMID:24256036
- Il1b (interleukin 1 beta): ISO PMID:1384343; ISO PMID:8725537
- Stat4 (signal transducer and activator of transcription 4): ISO PMID:24321752
- Tlr4 (toll-like receptor 4): ISO PMID:22883581
- Aire (autoimmune regulator): ISO from ClinVar PMID:25741868
- Mmp9 (matrix metallopeptidase 9): ISO PMID:19484988
- Mmp2 (matrix metallopeptidase 2): ISO PMID:19484988
- Trpv4 (transient receptor potential cation channel, subfamily V, member 4): ISO from ClinVar PMID:15152081

Further genes annotated to more specific terms (13):
Hif1a, Myc, Tp53, Rela, Il2, Il6, Mmp1, Cdkn1a, Icam1, Notch1, Fgf2, Il1r1, Tnf
